# BIOCARTA_SET_PATHWAY

Organism: Rattus norvegicus
Source: MSigDB C2, Enrichment Map gene sets
Note: members projected from human orthologs

Genes (9):
- Dffb (DNA fragmentation factor subunit beta)
- Apex1 (apurinic/apyrimidinic endodeoxyribonuclease 1)
- Gzma (granzyme A)
- Hmgb2 (high mobility group box 2)
- Anp32a (acidic nuclear phosphoprotein 32 family member A)
- Prf1 (perforin 1)
- Setsip (SET like protein)
- Crebbp (CREB binding lysine acetyltransferase)
- Dffa (DNA fragmentation factor subunit alpha)
